Phenotype: Microtia
Organism: Homo sapiens
Source: Human Phenotype Ontology gene annotations
Underdevelopment of the external ear.
Identifier: HP:0008551
Synonyms: Bilateral microtia; Hypoplasia of the external ear; Hypoplastic ears; Hypoplastic pinna; Small ears; Small pinnae
Parent terms: is a Aplasia/Hypoplasia of the external ear
Child terms with annotated genes: Microtia, second degree (2); Microtia, first degree (5); Microtia, third degree (11)

Genes with this phenotype in their diseases (197):
- LETM1: Wolf-Hirschhorn syndrome (ORPHA:280, very frequent)
- RPL35A: Diamond-Blackfan anemia (ORPHA:124, very rare)
- ACTB (actin beta): ACTB-associated syndromic thrombocytopenia (OMIM:620475, 1/6)
- CPLX1: Wolf-Hirschhorn syndrome (ORPHA:280, very frequent)
- RPS19: Diamond-Blackfan anemia (ORPHA:124, very rare)
- ORC6: Meier-Gorlin syndrome 3 (OMIM:613803, 3/3)
- POC1A: short stature-onychodysplasia-facial dysmorphism-hypotrichosis syndrome (OMIM:614813)
- POLR1A: acrofacial dysostosis Cincinnati type (OMIM:616462, 5/21)
- GINS3: Meier-Gorlin syndrome 9 (OMIM:621512, 8/8)
- RPS7: Diamond-Blackfan anemia (ORPHA:124, very rare)
- PLEC: Epidermolysis bullosa simplex with pyloric atresia (ORPHA:158684, occasional); epidermolysis bullosa simplex 5C, with pyloric atresia (OMIM:612138, 3/3)
- PCGF2: turnpenny-fry syndrome (OMIM:618371, 8/15)
- GATA1: Diamond-Blackfan anemia (ORPHA:124, very rare)
- DONSON: Meier-Gorlin syndrome 10 (OMIM:621528, 5/5)
- FGF3: Deafness with labyrinthine aplasia, microtia, and microdontia (ORPHA:90024, very frequent)
- HNRNPK: Au-Kline syndrome (OMIM:616580)
- FAT4 (FAT atypical cadherin 4): Hennekam lymphangiectasia-lymphedema syndrome 2 (OMIM:616006, 8/8); Cerebrofacioarticular syndrome (ORPHA:314679, very frequent); van Maldergem syndrome 2 (OMIM:615546, 1/1)
- RPL17: Diamond-Blackfan anemia 22 (OMIM:621262, 1/10)
- FBXO11: intellectual developmental disorder with dysmorphic facies and behavioral abnormalities (OMIM:618089)
- HS6ST2: Paganini-Miozzo syndrome (OMIM:301025, 2/2)
- ROR2: autosomal recessive Robinow syndrome (OMIM:268310, 2/21)
- ERI1: spondyloepimetaphyseal dysplasia, Guo-Campeau type (OMIM:620663, 2/2)
- FKRP: muscular dystrophy-dystroglycanopathy (congenital with brain and eye anomalies), type A1 (OMIM:236670)
- RPS24: Diamond-Blackfan anemia (ORPHA:124, very rare)
- PIGG: Wolf-Hirschhorn syndrome (ORPHA:280, very frequent)
- FBXO22: Tayoun-Maawali syndrome (OMIM:621184, 2/14)
- MAF: Aymé-Gripp syndrome (ORPHA:1272, frequent); Ayme-Gripp syndrome (OMIM:601088, occasional)
- POLA1: X-linked intellectual disability, Van Esch type (ORPHA:163976, very frequent); X-linked intellectual disability, van Esch type (OMIM:301030, 1/9)
- PAK1: intellectual developmental disorder with macrocephaly, seizures, and speech delay (OMIM:618158)
- HOXA2: Microtia (ORPHA:83463, obligate); bilateral microtia-deafness-cleft palate syndrome (OMIM:612290, 6/6)
- PSMD12: 17q24.2 microdeletion syndrome (ORPHA:529962, frequent); Stankiewicz-Isidor syndrome (OMIM:617516, 1/1)
- CTCF: CTCF-related neurodevelopmental disorder (OMIM:615502, 1/46)
- HSPG2 (heparan sulfate proteoglycan 2): 1p36 deletion syndrome (ORPHA:1606, occasional)
- PPP2R3C: XY type gonadal dysgenesis-associated anomalies syndrome (ORPHA:1770, frequent)
- POLR1B: Treacher-Collins syndrome (ORPHA:861, frequent)
- NFIX: 19p13.3 microduplication syndrome (ORPHA:447980, occasional)
- PBX1: congenital anomalies of kidney and urinary tract syndrome with or without hearing loss, abnormal ears, or developmental delay (OMIM:617641)
- GLI3: Pallister-Hall syndrome (ORPHA:672, frequent); Pallister-Hall syndrome (OMIM:146510, very rare)
- GMNN (geminin DNA replication inhibitor): Meier-Gorlin syndrome 6 (OMIM:616835, 3/3)
- ORC4: Meier-Gorlin syndrome 2 (OMIM:613800, 3/3)
- DHRS3: craniosynostosis-scoliosis syndrome (OMIM:621499, 1/9)
- SKIC3: trichohepatoenteric syndrome 1 (OMIM:222470)
- CRPPA: muscular dystrophy-dystroglycanopathy (congenital with brain and eye anomalies), type A, 7 (OMIM:614643)
- POLR1D: Treacher-Collins syndrome (ORPHA:861, frequent); Treacher Collins syndrome 2 (OMIM:613717, 7/9)
- FAAP100: Fanconi anemia complementation group X (OMIM:621258, 2/4)
- RPS27: Diamond-Blackfan anemia (ORPHA:124, very rare)
- POLE: intrauterine growth retardation, metaphyseal dysplasia, adrenal hypoplasia congenita, genital anomalies, and immunodeficiency (OMIM:618336)
- RPL11: Diamond-Blackfan anemia (ORPHA:124, very rare)
- HIVEP2: intellectual developmental disorder, autosomal dominant 43 (OMIM:616977, 2/9)
- SPEN: 1p36 deletion syndrome (ORPHA:1606, occasional)
- LMNA: dilated cardiomyopathy-hypergonadotropic hypogonadism syndrome (OMIM:212112, 1/1)
- DHODH: Postaxial acrofacial dysostosis (ORPHA:246, very frequent)
- PIK3CA: Hemihyperplasia-multiple lipomatosis syndrome (ORPHA:276280, occasional)
- PDPN: 1p36 deletion syndrome (ORPHA:1606, occasional)
- CACHD1: Davis-Wells syndrome (OMIM:621566, 1/2)
- FANCL: Fanconi anemia complementation group L (OMIM:614083, 1/3)
- NIN: Seckel syndrome 7 (OMIM:614851, 2/2); Microcephalic primordial dwarfism, Dauber type (ORPHA:319675, frequent)
- RPS15A: Diamond-Blackfan anemia (ORPHA:124, very rare)
- GBA1: Gaucher disease perinatal lethal (OMIM:608013)
- TBX4: Tetraamelia-multiple malformations syndrome (ORPHA:3301, very frequent)
- RPL27: Diamond-Blackfan anemia (ORPHA:124, very rare)
- CTBP1: Wolf-Hirschhorn syndrome (ORPHA:280, very frequent)
- EDNRA: mandibulofacial dysostosis with alopecia (OMIM:616367, 3/4)
- POMT2: muscular dystrophy-dystroglycanopathy (congenital with brain and eye anomalies), type A1 (OMIM:236670)
- RAB34: orofaciodigital syndrome 20 (OMIM:620718, 1/4)
- FANCF: Fanconi anemia complementation group F (OMIM:603467, 1/3)
- CDC6: Meier-Gorlin syndrome 5 (OMIM:613805, 1/1)
- RPS29: Diamond-Blackfan anemia (ORPHA:124, very rare)
- MSX2: parietal foramina with cleidocranial dysplasia (OMIM:168550)
- SIM1: 6q16 microdeletion syndrome (ORPHA:171829, occasional)
- RPS28: Diamond-Blackfan anemia 15 with mandibulofacial dysostosis (OMIM:606164, 2/2); Diamond-Blackfan anemia (ORPHA:124, very rare)
- ABHD5: Dorfman-Chanarin disease (OMIM:275630)
- RIPK4: Bartsocas-Papas syndrome 1 (OMIM:263650, 1/1)
- UFC1: neurodevelopmental disorder with spasticity and poor growth (OMIM:618076, 1/8)
- EYA1: branchiootorenal syndrome 1 (OMIM:113650, 2/15); BOR syndrome (ORPHA:107, occasional); branchiootic syndrome 1 (OMIM:602588)
- BMP2: 20p12.3 microdeletion syndrome (ORPHA:261295, occasional)
- AHDC1: AHDC1-related intellectual disability - obstructive sleep apnea - mild dysmorphism syndrome (OMIM:615829, 2/11)
- RPL18: Diamond-Blackfan anemia (ORPHA:124, very rare)
- ZNF462: Weiss-Kruszka syndrome (OMIM:618619, 1/24)
- ITGA6 (integrin subunit alpha 6): epidermolysis bullosa, junctional 6, with pyloric atresia (OMIM:619817, 1/1)
- B3GAT3: Larsen-like syndrome, B3GAT3 type (OMIM:245600)
- RPS26: Diamond-Blackfan anemia 10 (OMIM:613309, 2/4); Diamond-Blackfan anemia (ORPHA:124, very rare)
- RPL35: Diamond-Blackfan anemia (ORPHA:124, very rare)
- FGFR3: lacrimoauriculodentodigital syndrome 2 (OMIM:620192, 5/5); Lacrimoauriculodentodigital syndrome (ORPHA:2363, very rare); Saethre-Chotzen syndrome (ORPHA:794, frequent)
- TWIST1: Saethre-Chotzen syndrome (OMIM:101400); Saethre-Chotzen syndrome (ORPHA:794, frequent); Sweeney-Cox syndrome (OMIM:617746, 1/2)
- FGF10: lacrimoauriculodentodigital syndrome 3 (OMIM:620193, 1/2); Lacrimoauriculodentodigital syndrome (ORPHA:2363, very rare)
- DLK1: Kagami-Ogata syndrome due to paternal uniparental disomy of chromosome 14 (ORPHA:96334, frequent)
- KCNAB2: 1p36 deletion syndrome (ORPHA:1606, occasional)
- NELFA: Wolf-Hirschhorn syndrome (ORPHA:280, very frequent)
- GRIP1: Fraser syndrome (ORPHA:2052, occasional)
- SIX1: branchiootorenal syndrome 1 (OMIM:113650, 2/15); BOR syndrome (ORPHA:107, occasional)
- LMBRD1: methylmalonic aciduria and homocystinuria type cblF (OMIM:277380)
- MAP1B: periventricular nodular heterotopia 9 (OMIM:618918, 1/1)
- MED12: FG syndrome type 1 (ORPHA:93932, frequent); blepharophimosis - intellectual disability syndrome, MKB type (OMIM:300895, 2/5)
- AGA: Aspartylglucosaminuria (ORPHA:93, very frequent)
- SLC35C1: Leukocyte adhesion deficiency type II (ORPHA:99843, occasional)
- CHD7: CHARGE syndrome (ORPHA:138, occasional); CHARGE syndrome (OMIM:214800)
- SLF2: Atelis syndrome 1 (OMIM:620184, 1/7)
- FGFR2: LADD syndrome 1 (OMIM:149730, 3/4); Saethre-Chotzen syndrome (OMIM:101400); Lacrimoauriculodentodigital syndrome (ORPHA:2363, very rare); 1 more
- RPL8 (ribosomal protein L8): Diamond-Blackfan anemia (ORPHA:124, very rare)
- INTU: short-rib thoracic dysplasia 20 with polydactyly (OMIM:617925)
- SKI: 1p36 deletion syndrome (ORPHA:1606, occasional)
- EIF5A (eukaryotic translation initiation factor 5A): Faundes-Banka syndrome (OMIM:619376, 1/7)
- RPS20: Diamond-Blackfan anemia (ORPHA:124, very rare)
- PAM16: autosomal recessive spondylometaphyseal dysplasia, Megarbane type (OMIM:613320)
- HYAL2: Muggenthaler-Chowdhury-Chioza syndrome (OMIM:621063, 4/7)
- KMT2D: choanal atresia-athelia-hypothyroidism-delayed puberty-short stature syndrome (OMIM:620186, 2/9); Kabuki syndrome 1 (OMIM:147920, 1/1)
- RBM10: TARP syndrome (OMIM:311900)
- RSPRY1: progressive spondyloepimetaphyseal dysplasia-short stature-short fourth metatarsals-intellectual disability syndrome (OMIM:616723)
- WBP4: NEURODEVELOPMENTAL DISORDER WITH HYPOTONIA, FEEDING DIFFICULTIES, FACIAL DYSMORPHISM, AND BRAIN ABNORMALITIES (OMIM:620852, 1/9)
- CASZ1: 1p36 deletion syndrome (ORPHA:1606, occasional)
- EIF4A2: neurodevelopmental disorder with hypotonia and speech delay, with or without seizures (OMIM:620455, 1/1)
- DBR1 (debranching RNA lariats 1): xerosis and growth failure with immune and pulmonary dysfunction syndrome (OMIM:620510, 1/4)
- RIC1: Catifa syndrome (OMIM:618761, 5/8)
- TAF4 (TATA-box binding protein associated factor 4): intellectual developmental disorder, autosomal dominant 73 (OMIM:620450, 1/1)
- ORC1: Meier-Gorlin syndrome 1 (OMIM:224690, 4/4)
- CDC45: Meier-Gorlin syndrome 7 (OMIM:617063, 13/15)
- RECQL: RECON progeroid syndrome (OMIM:620370, 1/3)
- TP63: ectrodactyly, ectodermal dysplasia, and cleft lip-palate syndrome 3 (OMIM:604292)
- ITGB4: Epidermolysis bullosa simplex with pyloric atresia (ORPHA:158684, occasional)
- HEATR3: Diamond-Blackfan anemia (ORPHA:124, very rare)
- RPS10: Diamond-Blackfan anemia (ORPHA:124, very rare)
- FREM2: Fraser syndrome (ORPHA:2052, occasional)
- PTBP1 (polypyrimidine tract binding protein 1): STAD syndrome (OMIM:621495, 1/26)
- MMP23B: 1p36 deletion syndrome (ORPHA:1606, occasional)
- TSR2: Diamond-Blackfan anemia (ORPHA:124, very rare); Diamond-Blackfan anemia 14 with mandibulofacial dysostosis (OMIM:300946, 2/2)
- HECTD4: neurodevelopmental disorder with seizures, spasticity, and complete or partial agenesis of the corpus callosum (OMIM:620250, 1/7)
- ADA2: Diamond-Blackfan anemia (ORPHA:124, very rare)
- KDM6A: Kabuki syndrome 1 (OMIM:147920, 1/1)
- MED16: Guillouet-Gordon syndrome (OMIM:621220, 2/20)
- HDAC8 (histone deacetylase 8): Wilson-Turner syndrome (ORPHA:3459, very frequent)
- WNT3: Tetraamelia-multiple malformations syndrome (ORPHA:3301, very frequent)
- RTL1: Kagami-Ogata syndrome due to paternal uniparental disomy of chromosome 14 (ORPHA:96334, frequent)
- HOXA13: Hand-foot-genital syndrome (ORPHA:2438, occasional)
- PRIM1: primordial dwarfism-immunodeficiency-lipodystrophy syndrome (OMIM:620005, 5/5)
- PIGN: Multiple congenital anomalies-hypotonia-seizures syndrome (ORPHA:280633, occasional)
- SF3B2: craniofacial microsomia 1 (OMIM:164210, 3/8)
- RPL15 (ribosomal protein L15): Diamond-Blackfan anemia (ORPHA:124, very rare)
- RPL5: Diamond-Blackfan anemia (ORPHA:124, very rare)
- SIAH1: Buratti-Harel syndrome (OMIM:619314, 5/5)
- BPTF: 17q24.2 microdeletion syndrome (ORPHA:529962, frequent)
- LAS1L: Wilson-Turner syndrome (ORPHA:3459, very frequent)
- NSD2: Wolf-Hirschhorn syndrome (ORPHA:280, very frequent)
- GABRD: 1p36 deletion syndrome (ORPHA:1606, occasional)
- RPL31: Diamond-Blackfan anemia (ORPHA:124, very rare)
- PCNT: microcephalic osteodysplastic primordial dwarfism type II (OMIM:210720)
- FOXI3: craniofacial microsomia 2 (OMIM:620444, 10/10)
- RPS17: Diamond-Blackfan anemia (ORPHA:124, very rare)
- PRKCZ: 1p36 deletion syndrome (ORPHA:1606, occasional)
- UBE4B: 1p36 deletion syndrome (ORPHA:1606, occasional)
- UBAP2L: neurodevelopmental disorder with impaired language, behavioral abnormalities, and dysmorphic facies (OMIM:620494, 2/2)
- MCM5: Meier-Gorlin syndrome 8 (OMIM:617564, 1/1)
- SPOP: Nabais Sa-de Vries Syndrome, Type 2 (OMIM:618829, 2/5)
- SMAD4: Myhre syndrome (OMIM:139210, 2/11)
- TCOF1: Treacher Collins syndrome 1 (OMIM:154500, 51/72); Treacher-Collins syndrome (ORPHA:861, frequent)
- DCHS1: van Maldergem syndrome 1 (OMIM:601390, 4/4); Cerebrofacioarticular syndrome (ORPHA:314679, very frequent)
- UQCRH (ubiquinol-cytochrome c reductase hinge protein): mitochondrial complex III deficiency, nuclear type 11 (OMIM:620137, 1/2)
- CHD5 (chromodomain helicase DNA binding protein 5): parenti-mignot neurodevelopmental syndrome (OMIM:619873, 1/16)
- ADNP: Helsmoortel-Van der Aa syndrome (ORPHA:404448, occasional)
- KIF15 (kinesin family member 15): 21q22.11q22.12 microdeletion syndrome (ORPHA:261323, occasional)
- SETD1A (SET domain containing 1A, histone lysine methyltransferase): neurodevelopmental disorder with speech impairment and dysmorphic facies (OMIM:619056, 3/15)
- RNU4ATAC: microcephalic osteodysplastic primordial dwarfism type I (OMIM:210710, 1/10)
- POLR1C (RNA polymerase I and III subunit C): Treacher Collins syndrome 3 (OMIM:248390, 3/3); Treacher-Collins syndrome (ORPHA:861, frequent)
- FIG4: Yunis-Varon syndrome (OMIM:216340, 1/2)
- ZMYM2: neurodevelopmental-craniofacial syndrome with variable renal and cardiac abnormalities (OMIM:619522, 2/19)
- MAPRE2: skin creases, congenital symmetric circumferential, 2 (OMIM:616734, 1/4)
- RSPO2: Tetraamelia-multiple malformations syndrome (ORPHA:3301, very frequent)
- FKTN: muscular dystrophy-dystroglycanopathy (congenital with brain and eye anomalies), type A1 (OMIM:236670)
- RPL26: Diamond-Blackfan anemia (ORPHA:124, very rare)
- KCTD1: Scalp-ear-nipple syndrome (ORPHA:2036, very frequent); scalp-ear-nipple syndrome (OMIM:181270, 3/12)
- CPAP: microcephaly 6, primary, autosomal recessive (OMIM:608393, 2/2)
- ZSCAN10: otofacial neurodevelopmental syndrome (OMIM:620910, 3/3)
- RPL9: Diamond-Blackfan anemia (ORPHA:124, very rare)
- SEMA3E: CHARGE syndrome (ORPHA:138, occasional)
- DACT1: Townes-Brocks syndrome 2 (OMIM:617466, 5/5); Townes-Brocks syndrome (ORPHA:857, frequent)
- EFTUD2: mandibulofacial dysostosis-microcephaly syndrome (OMIM:610536); Mandibulofacial dysostosis-microcephaly syndrome (ORPHA:79113, very frequent)
- ATRX: intellectual disability-hypotonic facies syndrome, X-linked, 1 (OMIM:309580); alpha-thalassemia/impaired intellectual development syndrome, X-linked (OMIM:301040)
- SIX5: BOR syndrome (ORPHA:107, occasional)
- TWIST2: Ablepharon macrostomia syndrome (ORPHA:920, very frequent)
- FRAS1: Fraser syndrome (ORPHA:2052, occasional)
- LARGE1: muscular dystrophy-dystroglycanopathy (congenital with brain and eye anomalies), type A1 (OMIM:236670)
- MAN2C1: congenital disorder of deglycosylation 2 (OMIM:619775, 2/5)
- AMER1: osteopathia striata with cranial sclerosis (OMIM:300373)
- CDT1: Meier-Gorlin syndrome 4 (OMIM:613804, 7/7)
- PRDM16: 1p36 deletion syndrome (ORPHA:1606, occasional)
- SALL1: Townes-Brocks syndrome 1 (OMIM:107480, 4/4); Townes-Brocks syndrome (ORPHA:857, frequent)
- STAG2: Holoprosencephaly 13, X-linked (OMIM:301043, 2/12); Mullegama-Klein-Martinez syndrome (OMIM:301022, 1/1)
- SF3B4 (splicing factor 3b subunit 4): Nager syndrome (ORPHA:245, frequent); Acrofacial dysostosis, Rodríguez type (ORPHA:1788, very frequent)
- MEG3: Kagami-Ogata syndrome due to paternal uniparental disomy of chromosome 14 (ORPHA:96334, frequent)
- RERE: 1p36 deletion syndrome (ORPHA:1606, occasional)
- TFAP2A: branchiooculofacial syndrome (OMIM:113620)
- CHST3: spondyloepiphyseal dysplasia with congenital joint dislocations (OMIM:143095); Larsen-like syndrome, B3GAT3 type (OMIM:245600)
- HSPA9: even-plus syndrome (OMIM:616854, 3/3)
- LUZP1: 1p36 deletion syndrome (ORPHA:1606, occasional)
- MBD5: intellectual developmental disorder, autosomal dominant 1 (OMIM:156200)
- COG1: COG1-congenital disorder of glycosylation (OMIM:611209, 1/2); COG1-CDG (ORPHA:263508, occasional)
- POMT1: muscular dystrophy-dystroglycanopathy (congenital with brain and eye anomalies), type A1 (OMIM:236670)

Genes in whose patients this phenotype was looked for and not seen (1):
- CAMK2A (calcium/calmodulin dependent protein kinase II alpha): intellectual developmental disorder, autosomal dominant 53 (OMIM:617798, 0/14)

Further genes annotated to more specific terms (4):
B3GLCT, FANCB, TBX15, TCTN3
